# CREBL2 (cAMP responsive element binding protein like 2)

Organism: Homo sapiens
Source: ChEA3 tissue library, lymphatic
Content: genes co-expressed with the factor in samples of this tissue

Co-expressed genes (300):
ARRDC4, CHN1, TSPY8, FAM216B, TRAV1-1, POTEB2, CCL13, DNAJC8P1, RP11-736N17.11, URI1, TIFAB, OR4A19P, SPANXN2, OR4A4P, CCL26, AC136352.1, RP11-844G16.1, CH17-132F21.4, KRT223P, IGHV7-56, OR52J2P, PRR23A, AP000457.2, IGHVII-62-1, F13A1,
RP11-294C11.9, OR4C15, RP11-8J9.5, OR4A47, CLEC10A, CXorf51A, RP5-1052I5.2, C1orf185, OR52E8, AC144838.3, OR13F1, HAUS4P1, OR52J1P, RP11-1212A22.8, WWP1, TRAV13-1, CSTA, RP11-164A6.1, MED28P4, CLEC4A, OR2B2, TRIM64, RP1-92C4.1, UBD, OR2J2,
FFAR3, IGKV6-21, FAM90A14, CLIC2, CALM2P4, DNM1P32, OR4F6, RP11-74B21.1, KB-1125A3.10, OR4A45P, PRAMEF31P, RP11-104D21.2, VN1R4, RP11-536C10.10, OR7E8P, SPRR2F, UBL3, RPL23, CH17-212P11.6, PRAMEF34P, DUX4L4, RP11-294C11.1, OR8H3, MRGPRG, OR51F1,
OR2I1, RP11-548K12.12, HNMT, NSA2, EN1, DYNLL2, IGHV3-63, DNAJC21, GGTA1P, NEU2, MBD3L2, IGHV1-67, IGHV1-2, LGALS2, THAP12, CTB-60B18.15, USP17L16P, OR1M4P, RP11-76H14.5, CMPK1, DEFB108C, WDR82, OR6C68, TRPC6P1, OR8H1,
RAB13, RP11-388K12.3, TMEM248, FBP2P1, RP11-494O16.3, RFPL4B, RGL1, OR7E145P, IGLV3-32, RPS20, CYP51A1P1, OR9K2, FBXL3, RP11-81M19.1, RP4-717M23.2, IGIP, RBMY1E, VEGFB, SOX8, RP11-321E2.6, RP13-177J6.4, RP11-91K8.2, RP11-432M8.1, CTD-2535P7.1, OR1G1,
SRSF8, RPL22, TRBV14, RP11-809N8.5, OR2A5, MTCO1P3, NAP1L2, RP11-93O17.1, OR11H3P, PGGT1BP2, KRTAP9-7, FCAMR, RASSF3, RP11-404E12.1, RP5-1055C14.6, RP5-1136G13.1, GUCA1C, DAZL, OR7E157P, RPS11, TMIGD1, ALKBH5, MKRN1, FAM90A23, IGHV3OR16-6,
OR6K4P, RP11-321E2.5, LAMTOR3P1, PRYP3, ZNF733P, PNMA6B, CCL24, KCMF1, IGHV3-21, LITAF, BMI1, OR6Y1, OR1E3, SLC9B1P4, ASAH1, KRT26, OR11H1, MAF, MBD3L4, OR4D2, ZC2HC1B, DEFB113, PURB, AC013439.4, OR11H4,
RP11-288D15.1, RP1-212G6.4, SAV1, TCEAL2, GJE1, CCDC42, OR52J3, RP11-290I21.2, IZUMO1R, CHMP4B, NOP53, FDCSP, OR1M1, MT-ATP8, RAD23B, ZNRF2, RPL27, REXO1L2P, PGAM4P2, WSB2, TAS2R7, EPB41L3, FGL2, CCDC63, RDH14,
FAM168B, IGKV1-37, NMD3P2, DDX42, PYY, GPX5, CCL19, RPL38, TMEM150C, HNRNPUL2, BPIFB5P, RPL17, PCNP, KRTAP10-8, RPL23AP42, CCNY, EEF1B2, TRBV5-4, TPRG1L, NT5DC4, AC007274.5, IPO8, BHLHE22, NR1D2, BAG1,
OR5M8, YTHDC1, SART1, IGKV2-14, USF2, OR5D13, GTF2A1, NPL, LGI2, HTRA3, EIF3E, TRIM51BP, CEP57L1P1, PPP3R1, PPP1CC, GDF1, OR6C6, GP1BA, BTBD1, EIF4B, CERS1, VN1R96P, OR56A1, CAB39, PLEK,
C1orf21, MUPP, CXCL12, RP11-294C11.7, ATMIN, RPL26, CTD-2057J6.1, RSPO1, IGHV3-38, IGKV1D-13, OOSP2, DUOXA2, GSPT1, MTATP6P1, GOLPH3, DEFB116, AKIRIN2P1, RNF11, RPS17, TMEM167B, CCL21, ECPAS, PPP1CB, SIRT1, SELENOP,
IGHV3-20, OR52A5, OR10V1, TSLIG3B, SAP30L, S100A3, LY96, MORF4L1, VTI1B, TOMM70, FCER1A, MYCLP1, OR8G5, HABP4, MRM3P2, DEFB129, NF1P6, AK4P2, WNT2, GUCY1B1, ZMYND11, FRG2JP, SMPDL3A, IGKV1-8, IGKV2-18
